Organism: Homo sapiens
Source: miEAA, miRBase Seed family mature

microRNAs (1):
hsa-miR-3912-5p

microRNA set: UGUCCAU
